regulation of lamellipodium assembly
Homo sapiens, Gene Ontology annotations

Any process that modulates the rate, frequency or extent of the formation of a lamellipodium, a thin sheetlike extension of the surface of a migrating cell.

Identifier: GO:0010591
Parent terms: is a regulation of plasma membrane bounded cell projection assembly; is a regulation of lamellipodium organization
Regulates: regulates lamellipodium assembly
Child terms with annotated genes: positive regulation of lamellipodium assembly (26); negative regulation of lamellipodium assembly (7)
Aspect: biological process
Evidence codes: IBA biological aspect of ancestor; IDA direct assay; IGI genetic interaction; IMP mutant phenotype

Genes annotated directly (8):
- EPHA2 (EPH receptor A2): involved in, IMP PMID:19573808
- TWF2 (twinfilin actin binding protein 2): involved in, IBA
- CDC42 (cell division cycle 42): involved in, IGI with WAS PMID:8625410
- WAS (WASP actin nucleation promoting factor): involved in, IGI with CDC42 PMID:8625410; IGI with RAC1 PMID:8625410
- FER (FER tyrosine kinase): involved in, IDA PMID:19738202
- TWF1 (twinfilin actin binding protein 1): involved in, IBA
- DMTN (dematin actin binding protein): involved in, IMP PMID:10565303
- RAC1 (Rac family small GTPase 1): involved in, IGI with WAS PMID:8625410

Further genes annotated to more specific terms (29):
- ABI2 (abl interactor 2)
- ABI3 (ABI family member 3)
- ACTR2 (actin related protein 2)
- ACTR3 (actin related protein 3)
- AKIRIN1 (akirin 1)
- ARPC2 (actin related protein 2/3 complex subunit 2)
- AUTS2 (activator of transcription and developmental regulator AUTS2)
- AVIL (advillin)
- BRK1 (BRICK1 subunit of SCAR/WAVE actin nucleating complex)
- CARMIL2 (capping protein regulator and myosin 1 linker 2)
- CFL1 (cofilin 1)
- CLRN1 (clarin 1)
- CYFIP1 (cytoplasmic FMR1 interacting protein 1)
- FSCN1 (fascin actin-bundling protein 1)
- HRG (histidine rich glycoprotein)
- HSP90AA1 (heat shock protein 90 alpha family class A member 1)
- MIR196A1 (microRNA 196a-1)
- MIR214 (microRNA 214)
- MSTN (myostatin)
- NCKAP1 (NCK associated protein 1)
- OCLN (occludin)
- PIK3CA (phosphatidylinositol-4,5-bisphosphate 3-kinase catalytic subunit alpha)
- PIK3R1 (phosphoinositide-3-kinase regulatory subunit 1)
- PLCE1 (phospholipase C epsilon 1)
- PLXNB3 (plexin B3)
- RAC2 (Rac family small GTPase 2)
- SLIT2 (slit guidance ligand 2)
- WASF2 (WASP family member 2)
- WNT1 (Wnt family member 1)
